# nuclear pore organization (GO:0006999)

Organism: Caenorhabditis elegans
Source: WormEnrichr library Coexpression Predicted GO Biological Process 2018
Set type: genes predicted for the term from their co-expression with genes already linked to it

Genes (129):
aat-9, act-2, ani-1, aptf-3, ari-1.3, aspm-1, athp-2, bath-42, bub-3, capg-2, ccar-1, cdc-25.1, cdk-1, cpb-3, crml-1, ctf-4, cup-5, cyk-4, ddx-15, ddx-17, drp-1, dscc-1, dsh-2, efl-1, emb-5,
ergo-1, fzy-1, gld-3, glp-1, gon-4, hcf-1, hcp-1, hcp-4, hcp-6, him-1, him-17, hira-1, hsr-9, icp-1, ifet-1, imb-2, imb-3, isw-1, kle-2, lag-1, lex-1, lin-35, lin-54, lmn-1, lrr-1,
mcm-10, mcm-4, mcm-7, meg-2, meg-3, meg-4, mei-1, mes-1, mes-4, mlh-1, mog-1, mre-11, msh-2, mtr-4, nasp-2, npp-1, npp-10, npp-11, npp-14, npp-15, npp-19, npp-21, npp-5, npp-6, npp-8,
orc-1, paa-1, panl-3, pash-1, patr-1, pcn-1, pgap-1, pig-1, plk-1, pold-1, pole-1, pri-1, prp-19, prp-8, rad-51, ran-1, rcor-1, rga-3, rict-1, rnr-1, rpa-1, samp-1, scc-1, scc-2, sftb-1,
sin-3, skp-1, slx-1, smc-4, smgl-2, spt-16, sun-1, swsn-2.2, T07F8.4, T16G12.6, tba-1, tba-2, tbc-2, tbp-1, tftc-3, tim-1, tlk-1, top-2, ubq-1, ubr-5, ulp-1, ulp-2, vps-39, wapl-1, wee-1.3,
xpo-1, zen-4, zipt-2.4, zyg-12
